# regulation of branching involved in salivary gland morphogenesis by mesenchymal-epithelial signaling

Organism: Mus musculus
Source: miEAA, miRPathDB GO Biological process mature

microRNAs (2):
mmu-miR-142a-5p, mmu-miR-186-5p
